Organism: Danio rerio
Source: Gene Ontology annotations
Aspect: biological process
Evidence codes: IBA biological aspect of ancestor

Genes annotated directly (3):
- taok1b (TAO kinase 1b): involved in, IBA
- taok2b (TAO kinase 2b): involved in, IBA
- klhdc10 (kelch domain containing 10): involved in, IBA

GO term: positive regulation of stress-activated MAPK cascade
Any process that activates or increases the frequency, rate or extent of signal transduction mediated by the stress-activated MAPK cascade.
Identifier: GO:0032874
Synonyms: positive regulation of p38 MAPK signaling; positive regulation of p38 MAPK signalling; positive regulation of stress-activated MAPK signaling pathway; positive regulation of stress-activated MAPK signalling pathway; positive regulation of stress-activated MAPKKK cascade; positive regulation of stress-activated MAPKKK signaling pathway
Parent terms: is a regulation of stress-activated MAPK cascade; is a positive regulation of MAPK cascade; is a positive regulation of stress-activated protein kinase signaling cascade
Regulates: positively regulates stress-activated MAPK cascade
